# Reactive Blue 2

Organism: Homo sapiens
Source: Probes & Drugs

Targets (15):
- CHAT (choline O-acetyltransferase): biochemical pActivity 6.1
- ENPP1 (ectonucleotide pyrophosphatase/phosphodiesterase 1): cellular pActivity 6.28
- ENPP3 (ectonucleotide pyrophosphatase/phosphodiesterase 3): cellular pActivity 6.15
- ENTPD1 (ectonucleoside triphosphate diphosphohydrolase 1): biochemical pActivity 4.7; cellular pActivity 4.7
- ENTPD2 (ectonucleoside triphosphate diphosphohydrolase 2): biochemical pActivity 4.62; cellular pActivity 4.62
- ENTPD3 (ectonucleoside triphosphate diphosphohydrolase 3): biochemical pActivity 5.96; cellular pActivity 5.96
- NT5E (5'-nucleotidase ecto): cellular pActivity 5.51
- P2RX2 (purinergic receptor P2X 2): biochemical pActivity 4.9; cellular pActivity 6.44
- P2RY11 (purinergic receptor P2Y11): antagonist; biochemical pActivity 5.0
- P2RY12 (purinergic receptor P2Y12): biochemical pActivity 6.17
- P2RY13 (purinergic receptor P2Y13): antagonist; biochemical pActivity 5.7
- P2RY2 (purinergic receptor P2Y2): antagonist; biochemical pActivity 6.0; cellular pActivity 5.76
- P2RY4 (pyrimidinergic receptor P2Y4): antagonist; biochemical pActivity 4.7; cellular pActivity 5.24
- P2RY6 (pyrimidinergic receptor P2Y6): antagonist; biochemical pActivity 5.25; cellular pActivity 5.36
- PLA2G2A (phospholipase A2 group IIA): cellular pActivity 5.19
